EW7
Homo sapiens, Harmonizome dataset DepMap CRISPR Gene Dependency

Ewing Sarcoma cell line (Cancer Dependency Map)

Link: https://depmap.org/portal/cell_line/ACH-002119
Set type: cell line
Association: gene-cell line associations by sensitivity of cell line to gene knockdown
Measurement: relative cell proliferation

Genes (791):
TMEM203, CCDC171, GLIPR1L2, CNGA2, ZNF710, EMP1, BPIFB2, CYP2C9, NAP1L1, DIS3L2, CDH11, ACTL9, IL6, FSTL1, TBC1D15, KCNMB4, ABCA12, AQP5, F2RL1, SLC4A2, EFCAB12, TMEM126B, MPLKIP, TMEM234, NANOS3,
KCNJ1, CELA1, KRT6B, ITGB1BP1, UIMC1, CBL, KLHL41, PGCKA1, FAM149A, CACNB2, KRT84, RP9, NCR2, NMNAT2, DZIP1, LDHAL6B, PIDD1, CD63, CBX6, ITGB6, HPF1, AADAT, NRAP, TRIM8, METTL18,
PIAS4, DEFB124, CD300LF, SOCS2, FAM20A, ZNF99, C2CD3, WNT10A, FUS, HELQ, TRHDE, SYTL5, SCN2B, FCRLB, SCGB1D4, CTH, KRT73, IL17A, PIH1D1, PTGER2, HSF5, MEPE, MRAP2, GYG2, CEP44,
ARFGAP1, IRF2, NIBAN1, ST14, AP3M2, DIO1, SLC11A2, FANCC, RPRML, FANCB, MANSC4, MCTS1, CENPQ, GALNTL5, CLCN4, SPIDR, H4C9, H2BC17, PINX1, LPO, DPCD, MCM9, SLC22A16, MCM8, B4GALNT1,
SBNO2, HROB, DENND5A, ARHGAP31, ZP2, TPH2, ZGRF1, KIDINS220, CMTR2, UNC5D, PSCA, PDIA3, PTRH2, FLI1, CYB561D2, ENTPD1, QSOX1, CCDC80, SLC39A4, KRT78, DUSP26, VGLL1, SPRED2, PGPEP1L, PLPP4,
CHDH, HTR1A, CHRNA6, PRKCH, FOXP3, GH2, IGSF23, MANBAL, ANO6, PRSS37, WDR89, KDM1A, IL26, CLDN25, RNF216, ADGRB1, CDK10, MORF4L1, LGSN, ATP2C1, HOXD11, PPHLN1, H4C2, ZNF804A, NEGR1,
MFSD6, TSEN15, TSR3, SHISA5, AANAT, PGLYRP3, C2CD5, HOXD10, CPLX1, KLF15, GZMK, RPL22L1, RAPGEF4, UPK2, BDNF, WBP4, GFUS, ISG15, METTL5, MCPH1, SLC16A6, CRHR2, ADARB2, DES, HOXD12,
GRIP1, ERCC1, GRAMD1B, COL6A6, PLP2, UNC13D, KIF5A, RBM27, PLXNB3, IL9R, USP44, EVX1, TIFA, SELENOT, NKX6-2, CAPRIN1, GJB5, NETO2, HOXD9, DNAJC2, XAF1, LEFTY1, CZIB, PYY, SFR1,
PILRB, TMEM92, TMEM63B, DDX39A, ZNF467, H4C4, COL24A1, NKAIN4, SERAC1, MBD6, IL17C, FANCA, NCK2, IL23A, LRIG3, VDR, GNGT1, NKAPL, TTC14, BGN, PIKFYVE, CWH43, CLEC4D, FANCL, ORC2,
YIPF5, C4orf46, FTSJ1, SDR16C5, EDF1, SLITRK4, HCN1, ZSCAN18, DDO, MLKL, EDEM3, ABRAXAS1, ZWILCH, CTSG, PSTPIP2, RGS6, XPR1, SLC75A1, INSL3, ATP11C, DCUN1D1, PPP4R3A, TWSG1, YLPM1, FN3K,
AGER, CGNL1, BPIFB1, ACADSB, NPFF, IQSEC2, UVSSA, EEF1AKMT3, SPSB3, DDI2, NBL1, CTBP1, GAD1, KDM5C, CLDN20, ADCY6, ADGRA1, ZBTB39, HYLS1, GALR2, ATAD2B, ECSIT, HSP90AB1, VWA5A, IGF2BP1,
KIF21B, HID1, CPSF4L, ABCA8, METTL25, EPHB2, BLVRA, ENPP7, SWT1, FAAP24, IQCF3, MYH1, CACNA1S, TMEM187, COG5, MRO, CLPSL2, KRT7, BCL11B, H2BC14, RHOBTB2, DAB1, CERK, CPM, KRT2,
SLC4A8, KICS2, TMEM225, BBS7, FANCD2, WIPF1, LCAT, NSUN3, TAGLN2, LYPD6B, CIP2A, THRSP, MAF1, GPR135, SAFB, TDP2, HOXA9, KIF19, STK25, SERPINE3, DDX31, MMP21, BIRC2, LIN28A, FBXL17,
GSDMC, DDIT3, MYZAP, UBLCP1, NTN4, HELT, PCDH19, CCNO, RAD51B, CANT1, RFWD3, TBX19, AIMP1, EPS15, ATF7, SIPA1L3, UBE2E3, PRDM5, TTPA, ZNF470, UBE4B, S1PR3, CHST13, GRM7, MTFR1L,
SMLR1, IL32, RNF175, PRIMPOL, NKX6-3, LACRT, FANCI, UBE2T, NRDC, SLC1A4, LDHD, PFKL, FAM110C, SGMS2, ANKFN1, HOXD13, ZNF208, PYCR3, OSBPL7, BRIP1, MIIP, LRRIQ1, CEP152, MAGOHB, AGAP2,
DCP2, PNMA5, DNAAF5, CCDC166, HMGN4, VAMP7, GNB3, RP1, ASIC1, CALR3, TAX1BP3, H3C4, IRF2BPL, APEX2, ADH4, TPD52L2, DDI1, ELOA, STK40, ADCY8, MAD1L1, TMC8, HOXC11, GATAD1, CAMTA2,
PPP1R16B, DPM1, XAGE3, DHRS1, KRTAP21-3, PARP1, LGALS3BP, NDUFA3, SWSAP1, FANCF, SCN8A, LOXL1, KBTBD2, ASPNAT, RFTN1, ZNF622, ARHGEF6, EFCAB3, GIP, SUOX, MYO7A, BRD7, RAB3IP, TJAP1, RPS6KA1,
TEDDM1, ATAD5, CASQ1, NF1, MPO, CNNM2, NUTM2G, STAC3, TMEM276, A4GALT, NYAP2, C8orf33, DAZAP1, DTX4, ADGRB2, ESCO2, TARBP2, IST1, SUSD3, NDUFB5, FGF19, RPUSD2, LCT, TTLL12, SIM1,
DNAJC19, HBS1L, PLAT, FREM1, CEP120, NEK2, GOLPH3, LRRC10, ATP5MC2, FIBIN, H2BC26, MMP23B, DHRS4, MDM4, CHCHD10, TTC34, TRMT1, KCNC1, UBN1, KCTD15, FAR2, TOB1, RNF11, TRIM41, SSX3,
STXBP5L, SBK1, HAO1, UNK, FGF9, TSPAN31, ZSWIM7, FXYD2, LEO1, FBXO33, PRKAR1A, UMOD, MAGEB2, LIG1, HLTF, GPR176, SHISA6, INS, USP1, CDKN2AIP, THSD7A, TUT7, MXRA5, GLUD2, POC1A,
GTPBP8, CLDN4, COG6, SLF2, STAG1, LIMA1, DPP8, SAMTOR, USP18, DAG1, CCDC74B, GPX1, FCGR3A, WNT1, SUB1, GLMN, TNIK, SLC16A14, DZIP3, MBLAC1, ADD1, PTAR1, SPATA32, ZNF793, SH3PXD2B,
ZKSCAN5, QRICH1, LIG3, PDE12, SPRYD3, FATE1, DET1, KIF7, FAM163A, TANC2, PPM1D, COMTD1, TNP1, UGCG, USP31, COL2A1, FBP1, ACYP2, MIDEAS, CEP295, XPNPEP1, WNT4, MPDU1, TBC1D1, DPM2,
PNPLA8, TPGS1, FCRL5, CHAD, DENND10, CLDN18, TTBK2, NUP210, RWDD1, PHC1, NDUFA5, PPM1G, FAAP100, PALB2, IL15, KRTAP12-1, NXPE4, VPS53, FOXI2, PLA1A, CDHR5, HSPA14, H3C7, CPLANE2, NDUFB2,
SNX15, BRPF1, CD300C, DGKA, DAP, MBTD1, MMAA, GRPR, NFU1, FKBPL, SSX7, C12orf57, FAM114A1, GLI1, RTN4IP1, FOXA1, RBM34, FMC1, PRRC2C, UBE2D4, NDUFS7, TUT4, ZNF180, CYBRD1, PPP5C,
DNAH3, COP1, ZNF654, ZNF691, SEPHS1, ZNF281, CENPO, SPESP1, HS3ST4, GALNT13, SDK2, CKS2, RAB39B, HTR2C, BAG4, TSPEAR, FAM185A, SFRP2, LRRC4C, POU6F1, PCSK1N, TMEM192, MYO7B, ZFP37, EEF1D,
BRAP, MAP3K19, NRL, COG7, ATXN7L3B, GH1, MT3, ARID1A, TECTA, GGA3, FRMD7, GLDN, DBP, H3C11, H1-7, IFNA16, ERLN, C19orf84, EIF4E2, ZC3H15, RAPGEF2, FANCE, EMSY, GPR39, REST,
GJA10, THAP9, LAGE3, GLRX3, CHSY3, MLH3, MYL2, SLC47A1, SCRT1, IER3IP1, TSLIG3B, TFCP2L1, FCHSD2, OCRL, ACER1, ICA1, FUBP1, FOXL2, SLIRP, C5orf52, BRCA1, KPNA2, USP17L10, HADH, ZNF532,
FANCM, KRT83, RTN1, GABRB2, DHX30, NDUFA10, HDIP1, SLC35D3, VMA21, ZEB2, SETD2, TTC33, ACAD9, RASEF, PIN1, MAGEC3, ZNF35, DLK1, NDUFS3, VSIG10L, MICOS13, DNAH5, SPTY2D1, WNK3, PHF8,
LYPD1, ZNF775, TXNDC8, SH3GL1, CHRNA4, GTF2H5, TMED8, GLIS1, DDA1, SERPINH1, CHMP4A, MON1B, EQTN, NOD2, AKAP1, SLX4, UBE2Z, NDUFV1, NUDT19, NAA60, ELOF1, ISL1, XRCC1, RASA1, TMEM18,
PRR23A, MICAL1, CDH4, IL27, RXRG, PAPPA2, ANTXRL, TUBD1, DDX1, PRPSAP1, FGF3, TMBIM6, NDUFC1, IL40, RANBP3, GLIPR1L1, CTPS2, BRCA2, SLC6A6, AICDA, DMAC2, H1-4, TSPAN17, GOLGA7B, C18ORF21,
ARHGAP39, PPP1R3C, OPRM1, IFT54, PLXNA1, WDR45, ZSWIM4, MAP3K1, GJA9, USP32, DPM3, NMNAT3, GPA33, MTSS2, APOBEC3H, JTB, STOML3, RSPRY1, EEF1E1, CLDN2, C6, BLTP2, GJD2, CLEC14A, PAQR6,
SOWAHA, INHBE, ARMC3, SLC5A1, CHRM2, LRP1B, EDC4, H2AC11, TDRD10, KDM1B, ZBTB49, POLE3, PROKR2, HRAS, RANBP9, MTG1
